# fatty-acyl-CoA binding (GO:0000062)

Organism: Mus musculus
Source: miEAA, GO Annotations indirect mature

microRNAs (31):
mmu-miR-1195 mmu-miR-130a-3p mmu-miR-130b-3p mmu-miR-149-5p mmu-miR-15a-5p mmu-miR-17-5p mmu-miR-186-5p mmu-miR-19a-3p mmu-miR-19b-3p mmu-miR-24-3p mmu-miR-26a-5p mmu-miR-301a-3p mmu-miR-301b-3p mmu-miR-3089-5p mmu-miR-30e-5p mmu-miR-3103-3p mmu-miR-324-3p mmu-miR-329-3p mmu-miR-340-3p mmu-miR-340-5p mmu-miR-344d-3p mmu-miR-344e-3p mmu-miR-362-3p mmu-miR-410-3p mmu-miR-665-3p
mmu-miR-669n mmu-miR-706 mmu-miR-721 mmu-miR-7b-5p mmu-miR-804 mmu-miR-9-5p
